PMC7794513-41598 2020 Article 78624.nxml--Down Regulated Genes
Homo sapiens, Enrichr library Rummagene signatures

Study: PMC7794513
Set type: gene sets mined from supplementary tables of open-access papers
Resource: https://rummagene.com/

Labelled down (28):
CCL8, CXCL3, MAGEA2, MMP9, MMP1, F2RL3, CCL11, MAGEA10, MAGEA6, MAGEA9B, MZB1, MAGEA2B, MMP3, CNGB1, MAGEA1, INHBA, MAGEA9, MAGEA8, MAGEA3, CXCL2, SPOCD1, MAGEA11, MAGEA12, MAGEA4, CCL13,
MMP12, MMP10, CXCL1
